Disease: encephalopathy due to defective mitochondrial and peroxisomal fission 1
Species: Drosophila melanogaster
Database: Alliance of Genome Resources disease annotations
Description: A syndrome that has material basis in heterozygous mutation in the DNM1L gene, and is characterized by delayed psychomotor development and has symptom hypotonia that may lead to death in childhood.
Identifier: DOID:0070347
Synonyms: DNM1L-RELATED MITOCHONDRIAL DISORDERS; EMPF; EMPF1; ENCEPHALOPATHY, LETHAL, DUE TO DEFECTIVE MITOCHONDRIAL PEROXISOMAL FISSION 1; lethal encephalopathy due to defective mitochondrial and peroxisomal fission; lethal encephalopathy due to defective mitochondrial and peroxisomal fission 1
Parent terms: is a syndrome; is a Encephalopathy due to Defective Mitochondrial and Peroxisomal Fission
Evidence codes: IEA electronic annotation

Associated genes (1):
- Drp1 (Dynamin related protein 1): implicated, CEA (Drp1<1>|PBac{UAS-hDNM1L.Y691C}unspecified) PMID:30850373; CEA (Drp1<1>|PBac{UAS-hDNM1L.G350R}unspecified) PMID:26931468; CEA (Drp1<1>|PBac{UAS-hDNM1L.A395D}unspecified) PMID:26931468 | implicated via orthology, IEA based on DNM1 (Sce), DNM1L (Hsa)

Shown not to apply (1):
- Drp1 : not implicated, CEA (Drp1<1>|PBac{UAS-hDNM1L.E379K}unspecified) PMID:26931468
